lateral globus pallidus
Mus musculus, Alliance of Genome Resources curated wild-type expression

Identifier: EMAPA:37638
Parent terms: part of globus pallidus
Aspect: anatomical structure

Genes expressed here (1):
- Slc29a4 (solute carrier family 29 (nucleoside transporters), member 4): (TS28, immunohistochemistry) PMID:17408864
